# Lactate Dehydrogenase B Deficiency

Organism: Homo sapiens
Source: Rat Genome Database disease ontology annotations
Evidence codes: EXP inferred from experiment; IAGP association of genotype and phenotype

Genes annotated directly (1):
- LDHB (lactate dehydrogenase B): EXP from CTD; IAGP from ClinVar; IAGP from OMIM; 2 more

Identifier: DOID:9002868
Synonyms: GLYCOGEN STORAGE DISEASE DUE TO LACTATE DEHYDROGENASE H-SUBUNIT DEFICIENCY; LDHBD; LDHB-RELATED CONDITION
Parent terms: is a inherited metabolic disorder
